Organism: Schizosaccharomyces pombe
Source: PomBase single-locus phenotype annotations

Genes whose perturbation gives this phenotype (1):
- coq10 (ubiquinone-binding protein Coq10): coq10-L63A,W104A (amino_acid_mutation, Not assayed or wild type, Substance quantification) PMID:19120452; coq10-F39A (amino_acid_mutation, Not assayed or wild type, Other) PMID:24870957; coq10-W104A (amino_acid_mutation, Not assayed or wild type, Substance quantification) PMID:19120452; 2 more

Phenotype: decreased ubiquinone binding
A molecular function phenotype in which occurrence of ubiquinone binding by a gene product (usually a protein) in a mutant is decreased. The affected gene product may be encoded by the mutated gene, or by a different gene.
Identifier: FYPO:0003392
Synonyms: decreased coenzyme Q binding; reduced ubiquinone binding
Parent terms: is a abnormal ubiquinone binding
